Compound: FREUND'S ADJUVANT
Species: Homo sapiens
Database: DGIdb

Targets (12):
- MAPK1 (mitogen-activated protein kinase 1): NCI
- GFAP (glial fibrillary acidic protein): NCI
- BDNF (brain derived neurotrophic factor): NCI
- CX3CL1 (C-X3-C motif chemokine ligand 1): NCI
- FST (follistatin): NCI
- THY1 (Thy-1 cell surface antigen): NCI
- EPCAM (epithelial cell adhesion molecule): NCI
- PRL (prolactin): NCI
- GDNF (glial cell derived neurotrophic factor): NCI
- NPY (neuropeptide Y): NCI
- SST (somatostatin): NCI
- CP (ceruloplasmin): NCI
